Organism: Homo sapiens
Source: Enrichr library Tissue Protein Expression from ProteomicsDB
Set type: proteins with high abundance in a cell line or tissue by mass spectrometry
Resource: https://www.proteomicsdb.org/

Genes (301):
C16orf78, ZNF880, IL17D, SLIT3, ISM2, CRLS1, TMEM45A, IL36G, ZBTB17, LY6D, HSD3B1, LRIG1, TMPRSS11B, TMEM131L, TRPM8, NFIL3, RASGRP1, TRAF5, HS2ST1, SACK1H, ELOA2, BARHL1, IL36A, GLI1, CDC20B,
LRTM3, ADH7, FHAD1, ZMAT1, NEK10, PABIR2, FRMPD3, SCAPER, RNF152, HCN4, HSD17B3, BPIFC, PRB2, EDNRB, FSHR, IVL, TSR2, MSS51, FOXN2, FOXP3, RPTN, TFAP2D, VANGL1, NPPA, MCEMP1,
IL1A, MED19, NEK3, CCDC88B, SUV39H2, HRES1, SLC6A16, SECISBP2, ZNF200, CSF3, MRM1, DESI2, ZNF488, CCBE1, KRT76, LY6G5B, LCT, DUSP4, PNLDC1, GAL3ST1, INTS7, SERHL2, DLG2, RGS1, VNN1,
GPSM2, PKNOX2, SAXO5, PCDH11X, CSN3, CECR9, GDF2, NR0B1, ADGRA3, BUB1B, ZNF804B, NAT16, A2ML1, RAB40B, RMP64, ESM1, ADRB3, DEPDC1B, STYK1, PJA1, GNG4, LILRA6, KLK6, DEGS2, RAD21,
KIFC2, LAMP5, VNN2, KIF26A, POU2AF1, PBRM1, INSRR, TMEM200A, FPR3, SPRR2A, ODC1, ZNF544, ABCA11P, TMSB4Y, GEMIN8, KRT71, KRT3, DZIP3, ADAM9, LDOC1, SPRR2D, LRCH1, NKRF, SHE, ZNF788P,
ANKRD18B, DACT1, RPGR, UTP11, HSD17B2, RNF215, STK31, ATAD3B, PRR9, FBXO34, OR1B1, LALBA, NOTCH1, GRIK1, C5AR1, RBFOX2, NPHP3, IL13RA2, OR13C4, DEFA5, CHRM2, CRIM1, CYP19A1, SCRT1, GPSM1,
CREB3L2, NOTUM, FAM110B, KCTD20, HEY2, ATG4A, EML6, GNAS, BTN1A1, ZNF366, CAPN6, ZNF215, MMP19, RNF8, NTS, VSIG10L, SDR9C7, CCDC86, PPP1R35, MYO1F, SFMBT1, MKNK2, CHRNA5, GLT1D1, EYS,
DSG3, ATP8A2, ENDOU, GLIS2, PCDHGA6, H3-3A, MUS81, PCDHA7, TNFRSF18, SLC67A2, RIOK2, ASMT, AQP8, CHST1, MRGPRE, KRT15, TLL2, VGLL4, RIMS4, RYBP, MATCAP2, SLC2A4RG, CLCA4, SGSM1, FCRL6,
USP50, CHAD, CD177, NINJ2, CDK11B, CPLX4, AUTS2, RBM4B, HS6ST2, POF1B, CACFD1, LINC02909, GABRQ, TCP10L3, FKBP1B, MCTP1, MRPS31, IL6R, ANTKMT, HACD4, SLC25A25, PARP2, MECOM, GREB1, SCEL,
ZEB1, MBD3L5, NLRC4, LRRC37A, LINC00473, PSG8, CRNN, CEP44, BDKRB1, NSRP1, H2AC21, BAZ2B, POPDC2, TDRD5, TTF1, MIS18A, GLT8D2, TOR4A, ELF1, ZNF729, KCTD3, HTN3, KCNK9, SLC60A1, PWWP2A,
DPPA2, RHCG, PRSS27, KLK10, FBXO27, ERVW-1, MYO3A, CIMIP5, SATB2, CHRND, SLC4A4, PRB3, GCM2, MEF2B, ID2B, VSIG8, PAX4, SBSN, SPO11, KRT36, OR6B1, DBX2, THPO, L3MBTL3, SERPINB13,
TRIM29, TRDMT1, LVRN, STRA6, TNFRSF6B, APOBR, CSN2, PGAP1, VCF2, LIPC, ZFC3H1, SERPINB2, FIGLA, EPHA6, PRL, QTMAN, GSG1L, DGKG, OR6C70, PRDM16, DNAH1, PLCXD2, BCL7B, DUSP21, ERBB3,
PABIR1

Gene list: saliva
